Organism: Mus musculus
Source: Rat Genome Database disease ontology annotations
Evidence codes: IAGP association of genotype and phenotype; ISO sequence orthology

Genes annotated directly (1):
- Col2a1: IAGP from MouseDO; ISO from OMIM; ISO from ClinVar PMID:10797431; 1 more

Disease: achondrogenesis type II
An achondrogenesis that has material basis in mutations in the COL2A1 gene which results in underdeveloped lungs, hydrops fetalis, a prominent forehead and abnormal ossification of the located in vertebral column or located in pelvis.
Identifier: DOID:0080056
Synonyms: ACG2; achondrogenesis, Langer-Saldino type; achondrogenesis type 2; achondrogenesis type 2 or hypochondrogenesis; chondrogenesis imperfecta; Langer-Saldino achondrogenesis
Parent terms: is a autosomal dominant disease; is a achondrogenesis; is a achondroplasia
